Organism: Homo sapiens
Source: miEAA, miRWalk GO mature

microRNAs (16):
- hsa-miR-100-5p
- hsa-miR-30a-5p
- hsa-miR-335-5p
- hsa-miR-18a-5p
- hsa-miR-193b-3p
- hsa-miR-27a-3p
- hsa-miR-181c-5p
- hsa-miR-181a-5p
- hsa-miR-375-3p
- hsa-miR-99a-5p
- hsa-miR-101-3p
- hsa-miR-192-5p
- hsa-miR-215-5p
- hsa-miR-18a-3p
- hsa-miR-10a-5p
- hsa-let-7b-5p

microRNA set: GO0017145 stem cell division
